Organism: Caenorhabditis elegans
Source: WormEnrichr library GO Biological Process 2018
Set type: genes annotated to a Gene Ontology biological process

Genes (48):
R07B7.8 pph-4.1 gob-1 shpk-1 pgph-3 R07B7.9 gspd-1 pfkb-1.1 plpp-1.2 plpp-1.3 pgk-1 gfat-2 mocs-1 C45E5.1 C55B6.1 ndx-4 R08D7.7 F36A2.9 R11F4.1 F09C8.1 acl-12 gfat-1 bus-18 scpl-1 fbp-1
Y73B6BL.37 Y65B4BR.1 acl-9 acl-14 F13H8.11 plpp-1.1 Y40B10A.9 famk-1 W02B12.1 gpi-1 lhpp-1 T19D7.7 pgph-1 acl-13 pyp-1 cel-1 pfkb-1.2 acl-8 hint-3 cdc-14 plpr-1 acl-11 pgph-2

Gene list: phosphate-containing compound metabolic process (GO:0006796)
